# Bardet-Biedl syndrome 17

Organism: Danio rerio
Source: Alliance of Genome Resources disease annotations
Evidence codes: IEA electronic annotation

A Bardet-Biedl syndrome that has material basis in homozygous or compound heterozygous mutation in the LZTFL1 gene on chromosome 3p21.

Associated genes (1):
- lztfl1 (leucine zipper transcription factor-like 1): implicated via orthology, IEA based on LZTFL1 (Hsa), Lztfl1 (Mmu)

Identifier: DOID:0110139
Synonyms: BBS17; LZTFL1-RELATED CONDITION
Parent terms: is a Bardet-Biedl syndrome
